# ZBTB42

Organism: Homo sapiens
Source: Enrichr library BioPlex 2017
Set type: proteins that physically interact with the named protein or belong to its complex
Resource: http://bioplex.hms.harvard.edu/

Genes (10):
CTBP2 FBXL17 GGPS1 MID1 PRMT9 RNF187 VRK1 ZBTB18 ZNF516 ZPR1
